# infraorbital lateral line neuromast

Organism: Danio rerio
Source: Alliance of Genome Resources curated wild-type expression
Aspect: zebrafish anatomy

Neuromast that is part of the infraorbital lateral line. (Also see Anatomical Atlas entry for lateral line by T. Whitfield.)

Genes expressed here (11):
- hnrnpaba (heterogeneous nuclear ribonucleoprotein A/Ba): (Larval:Day 5, RNA in situ)
- vgll4b (vestigial-like family member 4b): (Larval:Day 5, RNA in situ) PMID:29454044
- gmds (GDP-mannose 4,6-dehydratase): (Larval:Day 5, RNA in situ)
- pabpc1b (poly A binding protein, cytoplasmic 1 b): (Larval:Day 5, RNA in situ)
- tmem184a (transmembrane protein 184a): (Larval:Day 5, RNA in situ)
- atp2b1a (ATPase plasma membrane Ca2+ transporting 1a): (Larval:Day 5, RNA in situ)
- s100t (S100 calcium binding protein T): (Larval:Day 5, RNA in situ)
- stat3 (signal transducer and activator of transcription 3 (acute-phase response factor)): (Larval:Day 5, RNA in situ)
- hspa5 (heat shock protein family A (Hsp70) member 5): (Larval:Day 5, RNA in situ)
- zfp36l1b (ZFP36 like 1 zinc finger CCCH-type b): (Larval:Day 5, RNA in situ)
- ndrg3b (ndrg family member 3b): (Larval:Day 5, RNA in situ)

Identifier: ZFA:0000813
Synonyms: neuromast infraorbital; neuromasts infraorbital
Parent terms: is a neuromast; part of infraorbital lateral line
